Organism: Homo sapiens
Source: Gene Ontology annotations
Aspect: biological process
Evidence codes: IBA biological aspect of ancestor; IDA direct assay; IMP mutant phenotype

Genes annotated directly (1):
- CDC123 (cell division cycle 123): involved in, IDA PMID:37507029; IMP PMID:37507029; IBA

GO term: eukaryotic translation initiation factor 2 complex assembly
The aggregation, arrangement and bonding together of a set of components to form an eukaryotic translation initiation factor 2 complex.
Identifier: GO:1905143
Synonyms: eIF-2 assembly; eIF-2 formation; eIF2 assembly; eIF2 formation; eukaryotic translation initiation factor 2 complex formation
Parent terms: is a protein-containing complex assembly
